Organism: Homo sapiens
Source: Enrichr library BioPlex 2017
Set type: proteins that physically interact with the named protein or belong to its complex
Resource: http://bioplex.hms.harvard.edu/

Genes (30):
ACTL6A, ACTL6B, ARID1A, ARID1B, ARID2, BCL7A, BCL7B, BCL7C, BRD7, BRD9, DPF1, DPF2, DPF3, NUP50, PBRM1, PHF10, RELB, SFPQ, SMARCA2, SMARCA4, SMARCB1, SMARCC1, SMARCD1, SMARCD2, SMARCD3,
SMARCE1, SS18, SS18L1, TEX13A, UBE3A

Gene list: SMARCC2
